metaphyseal dysplasia-maxillary hypoplasia-brachydactyly syndrome
Drosophila melanogaster, Alliance of Genome Resources disease annotations

An osteochondrodysplasia characterized by metaphyseal flaring of long bones, enlargement of the medial halves of the clavicles, maxillary hypoplasia, variable brachydactyly, and dystrophic teeth that has material basis in heterozygous duplication of the RUNX2 gene on chromosome 6p21.1.

Identifier: DOID:0111513
Synonyms: MDMHB; METAPHYSEAL DYSPLASIA AND MAXILLARY HYPOPLASIA WITH OR WITHOUT BRACHYDACTYLY; metaphyseal dysplasia, maxillary hypoplasia, brachydactyly; metaphyseal dysplasia with maxillary hypoplasia and brachydactyly; metaphyseal dysplasia with maxillary hypoplasia with or without brachydactyly
Parent terms: is a brachydactyly; is a autosomal dominant disease; is a osteochondrodysplasia; is a Facies
Evidence codes: IEA electronic annotation

Associated genes (3):
- run (runt): implicated via orthology, IEA based on RUNX2 (Hsa)
- RunxA (Runt related A): implicated via orthology, IEA based on RUNX2 (Hsa)
- RunxB (Runt related B): implicated via orthology, IEA based on RUNX2 (Hsa)
